Organism: Homo sapiens
Source: Enrichr library Rummagene transcription factors
Set type: gene sets mined from supplementary tables of open-access papers
Resource: https://rummagene.com/

Genes (85):
- ACTA1 (actin alpha 1, skeletal muscle)
- AGPAT5 (1-acylglycerol-3-phosphate O-acyltransferase 5)
- AKT2 (AKT serine/threonine kinase 2)
- ANKS1B (ankyrin repeat and sterile alpha motif domain containing 1B)
- ANXA11 (annexin A11)
- ATP1A1 (ATPase Na+/K+ transporting subunit alpha 1)
- ATP2A1 (ATPase sarcoplasmic/endoplasmic reticulum Ca2+ transporting 1)
- BCL6 (BCL6 transcription repressor)
- BIN1 (bridging integrator 1)
- CACNA2D1 (calcium voltage-gated channel auxiliary subunit alpha2delta 1)
- CCND3 (cyclin D3)
- CD82 (CD82 molecule)
- CDKN1A (cyclin dependent kinase inhibitor 1A)
- CELF1 (CUGBP Elav-like family member 1)
- CFL2 (cofilin 2)
- CHRNA1 (cholinergic receptor nicotinic alpha 1 subunit)
- CHRNB1 (cholinergic receptor nicotinic beta 1 subunit)
- CHRNG (cholinergic receptor nicotinic gamma subunit)
- CKM (creatine kinase, M-type)
- CPEB3 (cytoplasmic polyadenylation element binding protein 3)
- CPSF6 (cleavage and polyadenylation specific factor 6)
- DBN1 (drebrin 1)
- DCAKD (dephospho-CoA kinase domain containing)
- DMPK (DM1 protein kinase)
- DYSF (dysferlin)
- ENO3 (enolase 3)
- FAM241A (family with sequence similarity 241 member A)
- FCER1G (Fc epsilon receptor Ig)
- FZD3 (frizzled class receptor 3)
- GADD45G (growth arrest and DNA damage inducible gamma)
- GYS1 (glycogen synthase 1)
- HDAC11 (histone deacetylase 11)
- HES6 (hes family bHLH transcription factor 6)
- HIP1 (huntingtin interacting protein 1)
- HMGCS2 (3-hydroxy-3-methylglutaryl-CoA synthase 2)
- HRC (histidine rich calcium binding protein)
- HS2ST1 (heparan sulfate 2-O-sulfotransferase 1)
- HSPB8 (heat shock protein family B (small) member 8)
- IGF2 (insulin like growth factor 2)
- IGFBP5 (insulin like growth factor binding protein 5)
- KIF5C (kinesin family member 5C)
- KIFC3 (kinesin family member C3)
- KLF5 (KLF transcription factor 5)
- KLHDC10 (kelch domain containing 10)
- KLHL5 (kelch like family member 5)
- LGALS4 (galectin 4)
- LMNB2 (lamin B2)
- LRP4 (LDL receptor related protein 4)
- MEF2A (myocyte enhancer factor 2A)
- MYBPH (myosin binding protein H)
- MYH3 (myosin heavy chain 3)
- MYL1 (myosin light chain 1)
- MYL11 (myosin light chain 11)
- MYL4 (myosin light chain 4)
- MYOD1 (myogenic differentiation 1)
- MYOG (myogenin)
- NAV2 (neuron navigator 2)
- PACS2 (phosphofurin acidic cluster sorting protein 2)
- PBXIP1 (PBX homeobox interacting protein 1)
- PDLIM3 (PDZ and LIM domain 3)
- PLEKHO1 (pleckstrin homology domain containing O1)
- PPFIA4 (PPFI scaffold protein A4)
- PRKAR2B (protein kinase cAMP-dependent type II regulatory subunit beta)
- PRND (prion like protein doppel)
- PRSS23 (serine protease 23)
- PSMC3 (proteasome 26S subunit, ATPase 3)
- PVR (PVR cell adhesion molecule)
- RB1 (RB transcriptional corepressor 1)
- RBM25 (RNA binding motif protein 25)
- RHOB (ras homolog family member B)
- RUNX1 (RUNX family transcription factor 1)
- SCHIP1 (schwannomin interacting protein 1)
- SCRIB (scribble planar cell polarity protein)
- SH2B1 (SH2B adaptor protein 1)
- STAM (signal transducing adaptor molecule)
- STK17B (serine/threonine kinase 17b)
- TFRC (transferrin receptor)
- TMCC3 (transmembrane and coiled-coil domain family 3)
- TMEM129 (transmembrane protein 129, E3 ubiquitin ligase)
- TNNC2 (troponin C2, fast skeletal type)
- TNNI2 (troponin I2, fast skeletal type)
- TNNT2 (troponin T2, cardiac type)
- TNNT3 (troponin T3, fast skeletal type)
- VASH2 (vasohibin 2)
- VKORC1 (vitamin K epoxide reductase complex subunit 1)

Gene list: PMC7021771-41467 2020 14684 MOESM10 ESM.xlsx-CASZ1b Regulated MYOD targets-GENE SYMBOL MYOD1
Study: PMC7021771
